# lymph vessel

Organism: Homo sapiens
Source: Harmonizome dataset TISSUES Text-mining Tissue Protein Expression Evidence Scores
Set type: tissue
Association: protein-tissue associations from automated text-mining of biomedical literature
Measurement: association by text-mining

A vessel that contains or conveys lymph, that originates as an interfibrillar or intercellular cleft or space in a tissue or organ, and that if small has no distinct walls or walls composed only of endothelial cells and if large resembles a vein in structure. (BRENDA Tissue and Enzyme Source Ontology, BTO_0000752)

Genes (297):
VEGFC, LYVE1, PDPN, PROX1, FLT4, HBA1, HBA2, VEGFA, VEGFD, CCL21, CLEC1B, CCBE1, SOX18, FOXC2, CD34, CCR7, NT5E, STAB1, ANGPT2, FLT1, NRP2, CDH5, F8, KDR, TIE1,
VWF, VEGFB, ITGA9, CCL19, CD44, NR2F2, ERBB2, ALB, DSP, CD68, NRP1, ANGPT1, MBTPS1, ICAM1, PDGFC, SCN10A, EMILIN1, TP53, ESAM, PGF, JAM3, FGF2, EFNB2, CXCL12, NOS3,
LCP2, COL18A1, TMEM45A, FN1, AKT1, MNX1, S1PR1, SYK, CDH1, DLL4, FOXC1, MRC1, PTGS2, ITGAM, PGR, HPSE, PCNA, CLEC4M, KRT14, PTPN14, VCAM1, CD207, MET, PDGFB, GJC2,
EPHB4, AQP1, ALPG, ALPL, ALPP, JUP, CD4, ADGRG3, PINX1, NOTCH1, PDHX, ENG, MTOR, GLE1, MFSD1, FOXP2, PF4V1, PPFIBP1, PROZ, MADCAM1, HEG1, ADM, TSC2, EMCN, TBX1,
CLDN5, MMP9, PALS1, ADGRL1, CD86, ESR1, PROM1, TJP1, CELSR1, CD163, ZNF135, ANGPTL7, MMP2, PTGER4, TP63, RAMP2, TMEM204, RPE, NSL1, NTN4, CXCL13, KRT5, GJA4, TAC1, PKN3,
CCR5, SELE, GDF2, NECTIN3, MIA3, HIF1A, OLFM3, HRAS, SRC, KRT20, HEY2, NRAS, CXCL11, DHCR7, CD209, KNG1, E2F7, YBX3, ARAP3, SLC2A1, ANGPTL4, CALCRL, MIA2, NRXN2, MFAP2,
MCAM, EDNRB, FLCN, VCL, CHID1, COL4A2, IL7, CD6, EGFR, ATP6V1C1, HMGB1, CCL13, NELFE, UBE2D3, WASL, TNF, LGALS8, ACVRL1, CALB2, MIA, GRP, CCL20, KRAS, WT1, HEY1,
NOTCH4, EPN1, ROBO4, TIMP2, ACKR1, UNC5B, CASZ1, CHST15, RELN, PALM, FGFR3, ICAM3, E2F8, TSPO, MMP14, F11R, TNFSF14, PLAU, NDST1, SDC2, TYMP, PPP1R13B, EPHA1, CXCR4, SLC35A1,
PLXNA1, CD80, GLMN, CLDN9, RDX, SELL, FTL, FTH1, APLNR, SEMA3A, MLANA, CRIP2, APOLD1, TNC, GNS, MSLN, SPNS2, FSCN3, PKP4, EPHA5, CXCR3, GSDME, FDCSP, CD83, FSCN2,
CXCL17, SOX17, MLEC, CD82, GMNN, CXCL10, SEMA3D, ST6GALNAC2, VPS4B, EPCAM, CCL27, IGF1R, THBS1, NEO1, HOXD8, EPHA7, EPHA3, LY75, PAF1, CADM1, SEMA4C, CTNND1, PRG2, SPHK2, SEMA3F,
PF4, CCL1, FLT3LG, ANGPT4, PLCG2, EFNA4, DAB2IP, FAT4, RCN1, JAM2, SPRED1, SLC22A9, ALCAM, SLC22A11, AOAH, ETS2, PDE6D, PLPP3, TLR1, MAPK3, JAG1, NKX2-3, ADGRL3, S1PR3, NID1,
OSM, GP6, GPR148, GNAI2, EPHB2, ETS1, ACKR5, FGF1, CCL22, IL17RC, VASH1, CX3CR1, NFATC1, LYL1, TAL1, MAP2K1, NRXN1, UBE2D2, EPHA4, CEACAM1, AOC3, CD160
